Organism: Danio rerio
Source: Alliance of Genome Resources disease annotations
Evidence codes: IEA electronic annotation

Associated genes (1):
- tctn2 (tectonic family member 2): implicated via orthology, IEA based on TCTN2 (Hsa)

Disease: Joubert syndrome 24
A Joubert syndrome characterized by delayed psychomotor development and molar tooth sign on brain MRI that has material basis in homozygous mutation in the TCTN2 gene on chromosome 12q24.
Identifier: DOID:0110993
Synonyms: JBTS24
Parent terms: is a Joubert syndrome
